Organism: Mus musculus
Source: miEAA, GO Annotations indirect mature

microRNAs (12):
- mmu-miR-34a-5p
- mmu-miR-9-5p
- mmu-miR-29b-3p
- mmu-miR-7b-5p
- mmu-miR-146b-5p
- mmu-miR-199a-5p
- mmu-miR-22-3p
- mmu-miR-204-5p
- mmu-miR-217-5p
- mmu-miR-138-5p
- mmu-miR-195a-5p
- mmu-miR-200a-3p

microRNA set: negative regulation of histone H3-K9 trimethylation (GO:1900113)
